Set: Malignant neoplasm of large intestine
Species: Homo sapiens
Database: Enrichr library DisGeNET
Set type: genes associated with a disease
Resource: https://www.disgenet.org

Genes (515):
ALCAM, MIR4316, TBL1XR1, CD276, IL33, MIR337, GRN, TXN, HIF1A, MIR26B, PRPF31, ABCG2, KLF3, MTSS1, SRSF3, NFE2L2, AKT1, ANOS1, CXCL12, NR1I2, TRIB1, MIR106A, STK35, PTGS2, IL21,
MIR27A, MTHFR, PARD3B, ADNP, POLDIP2, EEF1A2, SOCS3, MIR451A, SYCE1L, SPOP, GPC1, BLACAT1, MBD2, PTBP1, KLF4, GOT1, KRT23, GLS, ASCL2, AHSA1, BDNF, RIOX1, DKK1, POLE, MIR196B,
TFDP1, ATG7, BANP, PURPL, CRIP2, GFI1, PPP1R2C, SMAD7, IL10, CEACAM5, STAT3, TAS2R38, FSD1, APEX1, TIMM44, RASSF10, RUFY3, EGFR, MDFI, SACK1D, DKK2, STRAP, ATM, ELOVL5, MYC,
ADIPOR2, SNAI1, MIR141, LGALS3, MYSM1, MAPK14, TINCR, SNORD44, C19orf48P, CXCL8, CPEB2, CASR, F3, FHL2, MEF2D, SPON2, EGF, KISS1, MIR489, GRAP2, MIR198, CCL2, CDC42, MIR193A, MLH1,
ADAMTS9, APAF1, CHEK1, TGFBR2, HOXB7, TERT, CYP24A1, PIK3CG, PRKAB1, EPHA2, AIMP2, TMEM208, CLDN4, CASP2, NCK1, MIR577, TRIM37, MYO5B, SLCO4A1, AJUBA, ARID4B, NANOG, AFAP1L2, H2AX, SERPINB3,
APOM, SNHG3, ARB2A, MAPK1, MSH6, PKM, CNPY2, TM4SF1, HBEGF, GEM, MIR100, EPHA4, IL13, TP53, PDCD4, KLHL1, SRCIN1, XIST, MIR34A, UNC5C, CHD4, MIR22, LRG1, MIR10A, SIGMAR1,
MMP28, SPP1, PART1, PHKB, ICAM1, CXCL5, CHPT1, CCAT1, TGFB1, MAK16, HMGA2, ITGAV, SLC1A5, DDX1, RUNX3, MIR582, TNKS, MIR30A, EMX2, MEMO1P1, HMGCS2, TET1, PNO1, TGM2, ACE,
CRY2, ZFP82, ADIPOQ, G6PD, TIMP1, WNT5A, MACC1, NRAS, AANAT, LINC01133, CD274, STK31, CRK, MIR134, MIR142, CASC8, SLC39A7, HEPACAM, OPN1LW, MIR224, ERBB4, MIR130A, MMP2, TNFSF10, ATOH8,
DPH1, CDKN1C, TNFRSF1B, SPECC1, RTN1, FUT4, PDCD1LG2, BTG3, SESN2, SMAD4, SLC22A3, VANGL1, E2F1, DGKG, ATF3, MIR488, TYMS, MT-CO2, HTR1D, CYP27B1, ERCC6, RBBP6, MALAT1, HRG, DPYD,
RARA, TLR3, MIR133B, ADAMTS4, SPRY4-IT1, STAT1, ZEB1-AS1, ZHX2, ANP32A, MIR543, RAD52, LAMC2, MIR186, MIR663A, SLC7A2, MIR216B, ALPK2, PSPH, AIM2, CXCR4, TNC, SOX9, CRHR2, TUG1, RAB1B,
RARG, PPP1R11, CACYBP, MIIP, RSPO3, MIR19A, HSPH1, KIR3DL1, PHF8, HOXD8, MET, XRCC2, CRISP2, PBK, GPX3, MIR760, FSD1L, PIK3CA, MIR539, MEMO1, PIM1, MIR598, ACTN4, GABPA, EGLN2,
BCL2, MIR155, SPHK1, CAV1, IGF1, MIR375, BRAF, MIR212, LAMP1, MIR139, CDX2, AQP5, HOXB9, RAF1, VDR, DHX32, CREB1, FOXF2, MIR200B, KEAP1, ZEB1, EFNA1, ABCB1, SIRT1, NTN1,
YY1AP1, HSF4, GREM1, PIWIL1, ELN, RTN4, SNORA21, FBXW7, CDKN2A, TIE1, MRPL28, ECT2, THBS1, ERBB2, MIR182, UBR5, CARM1, CLDN1, DECR1, MCC, MIRLET7E, TNS1, SIRT2, ENO1, PTTG1,
PTPN13, MAP2K7, LPP, MIR31, PPARA, COPS5, DNER, MIR143, SPZ1, CCAT2, KRAS, FBXL3, PRDX2, AXIN1, UQCRB, IKBKE, PIK3R3, CEBPB, MIR200C, ELAVL2, AXL, MIR1297, WEE1, EDNRB, STS,
MIR30E, MSX1, PRMT1, EZH2, MIR96, ALK, CCN3, LGALS12, PIK3CD, USP22, MTCO2P12, BRF1, PCAT1, NXT1, MIR18B, PER3, PDLIM5, IL6, ADAM17, IGF1R, KCNH2, TWIST1, MIR15A, XPO5, SLFN11,
MIR21, NPC1, ZFYVE9, ABCC2, EPHB2, RNF41, FUT6, CDR1-AS, IQGAP1, ITK, SNHG17, CRNDE, SUB1, ANGPTL1, PRKAA1, UTP4, KLK8, CORO1A, F9, TBC1D9, MLLT11, RBMS3, MIR196A2, YAP1, NDN,
MIR181D, FSTL1, GPRC5A, CRYAB, RSPO2, HAVCR2, MIR203A, PAG1, GAS5, SLCO1B3, SGK1, LCN2, MYH9, AICDA, MIR10B, BCL9, CXCR2, XRCC3, MIR146A, TSLIG3B, BCAT1, MIR1271, RTRAF, CPM, RNF183,
CDK4, SPDEF, MIR301A, FBXL19-AS1, MIR216A, HOTAIR, PTPRJ, DHDDS, MIR33A, CDKN2B, IRS2, NOMO1, HRAS, PRSS55, SMARCA4, RRM1, PCBP4, S100A4, RUNX1, MIR145, ADAM28, SLC66A1, CLDN7, EIF4E, FOXR2,
RNF19A, TCL1A, MIR885, MMP3, TCF4, NLRC5, NLRC3, VLDLR, MIR944, LEMD1, LGALS4, AKT2, MFGE8, GAB2, APC, RAB1A, PANDAR, KCNQ1, EPCAM, CRIP1, MIR938, USP7, FOXK1, RETREG1, RHBDD1,
MTA3, MIR506, NOX4, MIR495, ACAD8, NEAT1, SEMA3D, SAV1, MIR135B, MIR195, CCND1, VNN1, DCLK1, TAS2R16, MUTYH, VEGFA, ESR2, POLD1, MAP4K4, CDH1, PTEN, MMP9, TMEM176A, TSLIG3A, MRC1,
SRRM2, CPS1-IT1, PAK4, LILRB1, PRKAA2, HTC2, ADAMTS5, PIK3CB, PVT1, MIR125B1, RASSF1, MIR630, CREBBP, MIR647, TFAM
